Organism: Homo sapiens
Source: Harmonizome dataset COSMIC Cell Line Gene Mutation Profiles
Set type: cell line
Association: gene-cell line associations by mutation of gene in cell line
Measurement: gene mutation by data aggregation

Genes (561):
ABCC6, ABHD1, ACSM3, ADCYAP1R1, ADGRE3, ADGRG4, AEBP1, AGXT, AIP, AKAP10, AKAP9, AKR1A1, AKR7L, ALKBH3, AMZ2, ANK2, ANKRD11, ANKRD17, ANKRD27, ANKRD36, ANKRD36C, ANKRD62, AP3B2, APC2, AQP4,
ARAP1, ARHGAP17, ARHGAP35, ARHGAP5, ARHGEF19, ARRDC3, ASAP2, ASB8, ASIC3, ASPM, ASS1, ATM, ATP11A, ATP1A2, ATP1B2, ATXN7L1, AVPR2, AZI2, B3GNT7, BCAS1, BCAT1, BEX4, BIRC6, BLTP1, BMP5,
BPI, BRCA2, BRD2, BSN, BTBD3, BTBD8, BTN3A2, BUD13, C1R, CAB39L, CACNA1E, CACNA2D1, CADPS2, CALCR, CAMKV, CAMTA1, CAPN3, CASP4, CAST, CBLL2, CCDC136, CCDC144A, CCDC144NL, CCDC15, CCDC30,
CCN2, CCNF, CCNL2, CCT3, CCT7, CDC42BPG, CDH23, CDH4, CEACAM16, CEACAM3, CEACAM5, CENPB, CENPF, CENPH, CEP95, CEP97, CHRNA5, CHST1, CLCA2, CLEC4M, CLIC3, CLSPN, CNTN6, COL11A2, COL20A1,
COL27A1, COL4A2-AS2, COX7B2, CPB1, CPNE1, CRLS1, CRTC2, CRYBG1, CSMD2, CTDP1, CTNNA1, CYFIP2, CYP11B1, DAZAP1, DBT, DCAF12, DCBLD1, DDIT4L, DDX12P, DHX16, DHX9, DMBT1, DMKN, DNAAF19, DNAAF5,
DNAH3, DNAH5, DNAH8, DNAJC10, DOCK11, DOT1L, DPPA4, DSCAM, DSG3, DST, DZIP1, ECPAS, EGFLAM, EIF3B, ELK1, ELMOD3, EMILIN2, ENPP2, EPHA1, ERCC3, ESR1, EVI5, EXO1, EXTL2, F11,
FAM86C1P, FANCG, FAT4, FBXO44, FCGR2A, FER1L5, FGF23, FGFRL1, FLG, FLG2, FLNC, FMN2, FMO3, FNBP1, FNDC9, FOXO3, FREM2, FRG2C, FRMPD2, FUT8, FXN, FYN, FZD9, GCHFR, GCK,
GGA1, GGNBP2, GGT2P, GIGYF2, GLB1L2, GLRB, GNRHR, GOLGA3, GPBAR1, GPC3, GPC4, GPR35, GREB1, GRK6, GUCY2F, H3-4, HAUS6, HBA2, HDC, HEATR1, HEATR5A, HELZ2, HEMGN, HERC1, HERC6,
HMCN1, HMGXB3, HRH4, HS3ST2, HYDIN, IFITM5, IFT172, IFT81, IL27RA, IL2RB, ILF3, INSR, INTS1, IPO4, IPO9, IRGC, IRS4, ITGA9, ITGB5, ITPR3, JMJD1C, KATNIP, KAZN, KDM5B, KEL,
KIAA0232, KIAA1671, KIF20A, KIR2DL3, KLF17, KLHL23, KLK9, KNL1, KPNA7, KREMEN2, KRTAP10-7, KRTAP4-8, L3MBTL2, LAMA1, LAMA3, LENG9, LGR4, LILRA2, LMTK2, LONRF3, LPIN1, LRFN5, LRGUK, LRP1B, LRP2,
LRP5, LTBP1, LTK, LYPLA1, MAN1C1, MAPK8IP2, MAPKBP1, MARCHF10, MARCHF7, MAVS, MBD5, MBOAT1, MC4R, MED11, MED12L, MEGF8, MFF, MFN2, MICALL1, MNMIP1, MNX1, MPDZ, MROH2B, MRPS15, MS4A12,
MS4A14, MTHFD2, MUC12, MUC16, MUC4, MUC6, MYCBP2, MYH13, MYH8, MYH9, MYO18B, MYOM1, NALCN, NAPSB, NBEA, NCOA1, NCOR1, NELFB, NENF, NFX1, NHS, NIPBL, NLGN1, NOD1, NPIPB7,
NR3C2, NSD2, NSL1, NSMCE2, NUDT19, NWD2, NXPE4, OBSCN, OGFR, OLFM2, OPA1, OR1I1, OR2AG1, OR2B2, OR2M4, OR2T10, OR2T6, OR4S2, OR51G1, OR52E8, OR52I2, OR5C1, OR5P3, OR6B3, OR7D4,
OR8H3, OSBPL6, OXGR1, PADI4, PANX2, PARP14, PATL1, PCDH15, PCDH9, PCDHA8, PCDHB1, PCDHB18P, PCDHGB4, PCDHGC4, PCLO, PDCL, PDCL3, PDE1C, PDE2A, PDIA5, PDLIM1, PDS5B, PGBD4, PGRMC1, PGS1,
PHACTR3, PHGDH, PHKG1, PHRF1, PIF1, PIGN, PIK3C2A, PIK3CG, PIK3R4, PIP5K1A, PIWIL3, PKD1, PKN1, PLIN4, PLK4, PLS1, PNPLA6, POLI, POTEA, PPFIA3, PPM1G, PPP1R13B, PPP2R2C, PRDM16, PRDM8,
PRIM2, PRKCH, PRKN, PROM1, PRP4K, PRR23C, PRSS27, PSCA, PSG8, PTPN3, PTPRC, PTPRU, PTTG1IP, RAB11FIP1, RAB11FIP3, RABGAP1L, RBM12, RBM44, RELN, RGL4, RNF121, RNF212, ROBO1, ROS1, RP1,
RPTN, RRP1, RTBDN, SACS, SCYL3, SEC24B, SEC24D, SERAC1, SERPINA10, SETD1A, SFTPC, SH3GL1, SH3GL3, SI, SIK3, SIKE1, SIRT7, SKOR1, SLC16A4, SLC18A3, SLC23A3, SLC24A4, SLC25A41, SLC26A3, SLC27A1,
SLC27A6, SLC2A1, SLC3A1, SLC4A11, SLC4A1AP, SLC67A1, SLC7A13, SLC9A6, SLIT2, SMO, SNX29, SORCS2, SORT1, SP2, SPEG, SPEN, SRA1, SRCAP, SRCIN1, STON2, SUPT5H, SUPT6H, SURF6, SVIL, SYCP3,
SYNGAP1, SYNJ2, SZT2, TAF1B, TAF1L, TARDBP, TBC1D17, TBX20, TCHH, TECTA, THSD7B, TJP2, TKT, TLK1, TLR3, TM2D3, TMED2, TMEM117, TMEM60, TMF1, TNFRSF21, TNIP3, TNN, TOM1, TOR1AIP1,
TP53, TPST1, TPTE, TRAF5, TRAK1, TRIM42, TRIM50, TRIO, TRIOBP, TRIP11, TRPM2, TRPM5, TSNARE1, TTC36, TTLL9, TTN, TTYH2, TUT4, U2AF2, UBQLN4, UHMK1, UNC45B, UNC5D, UNC80, USP39,
USP54, USP6, USP9Y, UTP20, VCPIP1, VEGFC, VPS50, VPS54, VRK2, VWF, WBP2, WDR19, WDR93, WNK3, WRN, WWP2, XAB2, XIRP1, XKR7, XPO1, XPO5, XRCC5, XYLT1, YBX1, ZBTB40,
ZC3H12B, ZC3H12D, ZC3H7B, ZCCHC24, ZDHHC14, ZDHHC24, ZDHHC6, ZFHX4, ZFPM2, ZHX3, ZNF135, ZNF142, ZNF175, ZNF225, ZNF273, ZNF286A, ZNF317, ZNF44, ZNF451, ZNF543, ZNF544, ZNF572, ZNF589, ZNF600, ZNF624,
ZNF687, ZNF74, ZNF773, ZNF781, ZNF782, ZNF816, ZNF845, ZNF85, ZNF90, ZRSR2, ZSCAN18

Set: JHH-2
cell line derived from liver (Cancer Cell Line Encyclopedia)
